GO term: insulin receptor binding
Species: Rattus norvegicus
Database: Gene Ontology annotations
Description: Binding to an insulin receptor.
Identifier: GO:0005158
Parent terms: is a signaling receptor binding
Aspect: molecular function
Evidence codes: IBA biological aspect of ancestor; IDA direct assay; IEA electronic annotation; IMP mutant phenotype; IPI physical interaction; ISO sequence orthology; ISS sequence or structural similarity; TAS traceable author statement

Genes annotated directly (18):
- Ptpn11 (protein tyrosine phosphatase, non-receptor type 11): enables, IDA PMID:7711057; ISO
- Pik3r1 (phosphoinositide-3-kinase regulatory subunit 1): enables, ISS; ISO
- Irs1 (insulin receptor substrate 1): enables, IMP PMID:12850498; IEA; ISS; ISO
- Grb10 (growth factor receptor bound protein 10): enables, IDA PMID:11223174; IBA; ISO
- Ptpn1 (protein tyrosine phosphatase, non-receptor type 1): enables, IMP PMID:12850498; IDA PMID:7711057
- Irs4 (insulin receptor substrate 4): enables, IEA
- Ptprf (protein tyrosine phosphatase, receptor type, F): enables, IDA PMID:7711057
- Snx4 (sorting nexin 4): enables, IEA; ISO
- Irs3 (insulin receptor substrate 3): enables, TAS PMID:11724774; IEA
- Ins2 (insulin 2): enables, IBA; ISO
- Plcg1 (phospholipase C, gamma 1): enables, IDA PMID:14568990
- Snx1 (sorting nexin 1): enables, IEA; ISO
- Sorbs1 (sorbin and SH3 domain containing 1): enables, IDA PMID:14525909; ISS; ISO
- Src (SRC proto-oncogene, non-receptor tyrosine kinase): enables, IPI with Insr PMID:19952103
- Slc2a2 (solute carrier family 2 member 2): enables, IPI with Insr PMID:15665515
- Irs2 (insulin receptor substrate 2): enables, IMP PMID:12850498; IEA
- Ins1 (insulin 1): enables, IDA PMID:8839251; IBA
- Pdpk1 (3-phosphoinositide dependent protein kinase-1): enables, IDA PMID:16314505

Genes annotated directly: enables, ISO (9):
App, Ccdc88a, Enpp1, Igf1, Igf1r, Igf2, Lmbrd1, Shc1, Snx2
